Drug targets in DrugBank (Homo sapiens), drug, status and target genes

Phosphocreatine (nutraceutical): CKM, CKMT2, SLC6A8, CKMT1B, GAMT, CKB
2,8-bis[oxido(oxo)vanadio]-1,1,1,3,5,5,7,7,9,9,9-undecaoxopentavanadoxane-2,8-diium (experimental): CKS1B
N-Ethylmaleimide (experimental): CLC
Para-Mercury-Benzenesulfonic Acid (experimental): CLC, ESR2
Cobiprostone (status not stated): CLCN2
Lubiprostone (approved): CLCN2
Talniflumate (experimental): CLCNKA, PTGS2, PTGS1
Zolbetuximab (approved): CLDN18
CHGN111 (status not stated): CLK1
ethyl 3-[(E)-2-amino-1-cyanoethenyl]-6,7-dichloro-1-methyl-1H-indole-2-carboxylate (experimental): CLK3, DYRK1A, CLK1
(Hydroxyethyloxy)Tri(Ethyloxy)Octane (experimental): CLPS, RHO, PNLIP
B-nonylglucoside (experimental): CLPS, MIP, KCNJ3, RHO, AQP1, PNLIP
METHOXYUNDECYLPHOSPHINIC ACID (experimental): CLPS, PNLIP
Chymostatin (experimental): CMA1
Fulacimstat (status not stated): CMA1
Trifluperidol (experimental): CMA1
[(1S)-1-(5-CHLORO-1-BENZOTHIEN-3-YL)-2-(2-NAPHTHYLAMINO)-2-OXOETHYL]PHOSPHONIC ACID (experimental): CMA1
Cytidine-5'-Monophosphate-5-N-Acetylneuraminic Acid (experimental): CMAS
Cytidine-5'-Monophosphate (experimental): CMPK1, UCK2
Gemcitabine (approved): CMPK1, RRM1, TYMS, RRM2
P1-(adenosine-5'-P5-(uridine-5')pentaphosphate (experimental): CMPK1
Tetrafluoroaluminate Ion (experimental): CMPK1, MYH11, ATP2A1, MYH14, GNAT1, GNAI1
Cannabinol (experimental): CNR1
Drinabant (status not stated): CNR1
Oleic monoethanolamide (status not stated): CNR1, GPR55, PPARA, GPR119
Orlistat (approved): CNR1, FASN, PNLIP, LIPF
Otenabant (status not stated): CNR1
Paraoxon (experimental): CNR1, CA2, ACHE, CA1
Rimonabant (approved): CNR1, GPR55
SLV319 (status not stated): CNR1
Surinabant (status not stated): CNR1
Taranabant (status not stated): CNR1
V24343 (status not stated): CNR1
Caryophyllene (status not stated): CNR2
Dronabinol (approved, illicit): CNR2, CNR1
GW842166 (status not stated): CNR2
Lasofoxifene (approved): CNR2, ESR1, ESR2
Nabilone (approved): CNR2, CNR1
Olorinab (status not stated): CNR2
Palmidrol (experimental, nutraceutical): CNR2, GPR55, GPR119
